# TG(18:2(9Z,12Z)/20:4(5Z,8Z,11Z,14Z)/22:5(4Z,7Z,10Z,13Z,16Z))

Organism: Homo sapiens
Source: Harmonizome dataset HMDB Metabolites of Enzymes
Set type: metabolite
Association: protein-metabolite associations by manual literature curation
Measurement: association by literature curation

Genes (34):
APOA1, APOA4, APOA5, APOB, APOC3, APOE, CD36, CEL, CES1, CETP, CPT1A, CPT1B, CPT2, DGAT1, DGAT2, LIPA, LIPC, LIPE, LIPF, LIPG, LPL, MGLL, MOGAT1, MOGAT2, MOGAT3,
MTTP, P4HB, PLB1, PNLIP, PNLIPRP1, PNLIPRP2, PNPLA3, PNPLA4, SLC27A1

Link: http://www.hmdb.ca/metabolites/HMDB52688
